# endoplasmic reticulum Sec complex

Organism: Homo sapiens
Source: Gene Ontology annotations
Aspect: cellular component
Evidence codes: ISS sequence or structural similarity

An endoplasmic reticulum membrane-associated complex involved in the translocation of proteins that are targeted to the ER. In yeast, this complex consists of two subcomplexes, namely, the Sec61 complex and the Sec62/Sec63 complex.

Genes annotated directly (1):
- SEC61B (SEC61 translocon subunit beta): part of, ISS

Further genes annotated to more specific terms (1):
SEC63

Identifier: GO:0031205
Parent terms: is a membrane protein complex; is a endoplasmic reticulum protein-containing complex; part of rough endoplasmic reticulum membrane
Child terms with annotated genes: Sec62/Sec63 complex (1)
